placenta
Homo sapiens, Harmonizome dataset GeneRIF Biological Term Annotations

The vascular organ in mammals except monotremes and marsupials that unites the fetus to the maternal uterus and mediates its metabolic exchanges through a more or less intimate association of uterine mucosal with chorionic and usually allantoic tissues; also: an analogous organ in another animal. (BRENDA Tissue and Enzyme Source Ontology, BTO_0001078)

Set type: biological term
Association: gene-biological term associations from literature-supported statements describing functions of genes
Measurement: association by literature curation

Genes (407):
CD24, CRHBP, FABP4, FASLG, RAPGEF4, TGM2, GHRL, PTPRC, EGFR, CD14, SPX, MIF, CD3D, NR3C1, SLC9A3, CYP3A4, NFAT5, NOS2, MSTN, SERPINE1, SLC5A5, ELF5, HPGD, IAPP, HMGB1,
CD274, HLX, PDPN, TAC3, CD79B, APOB, SIRT1, CD74, SOD1, TFPI, DIO3, SLC14A2, CYP19A1, CALCA, RUNX2, IL1B, MIR34A, NR1I2, ADAM12, NOTCH4, RASL11B, ERVFRD-1, TXN, CASP14, CD209,
PON2, CEBPA, SLC6A4, HLA-E, ASCL2, SRR, TNFRSF25, CASP8, NR1H2, LIF, SLC2A1, MIR328, TNF, RET, LGALS14, SOCS3, LIPG, ZFAT, IGF1, LEPR, SLCO1A2, FAS, XKR3, SOX2, MTTP,
ATP7B, GCM1, STS, SERPINB5, SLC2A3, TTR, OSCP1, HSD3B1, MAP1LC3A, GNRHR2, USF2, PLIN2, ABCA1, CRH, KCNE4, GNAS, SLC47A1, KNG1, CD3E, COL17A1, YTHDF2, IDO1, IL10, MMP3, SLC1A2,
ESRRG, CHIT1, GADD45A, CSH1, PGF, USF1, ITLN1, PHLDA2, FSTL3, SLC22A11, CTNNA3, NAMPT, POU5F1, ATP2B3, NTRK2, STOX1, NR1I3, DNMT1, UCN3, CYP3A7, KHDRBS1, CTSL, BOK, ZDBF2, NR5A2,
MICB, MIR15A, HAS2, ENO2, RELA, ANGPT2, CD3G, MMP14, HDC, BDNF, SLC22A3, CUL7, HTRA4, MMP1, ENG, SHBG, VCAM1, AREG, TIMP1, IGFALS, LPAR1, RELB, AQP8, TRPV5, SLC1A3,
ATP2B4, NOTCH3, INSL4, CAV1, PAPPA, PCSK6, DDIT4, PRIM2, CCL2, PCNA, IGF2, DPPA2, CD163, SLC18A2, CCM2, RAN, DDAH2, TNFSF10, CYP24A1, PEG3, AGER, PGR, CXCL8, SULT2B1, ATP7A,
ACO1, FGF2, UNC5B, XKRX, FOXO1, MTHFR, INSIG1, WNT2, XDH, MUC1, LIPE, SLC38A2, PTGS2, PTPN1, REN, C5, ETS1, MEG3, SLC11A2, THBD, PTGES, FTH1, TLR2, DEFB103B, SERPINA12,
CASP10, BNIP3, DLL4, S1PR1, KISS1, CPT2, ADORA2A, DDC, CYP3A5, NOS3, HSD11B2, ACKR3, TPT1, TWIST2, HPSE, EPOR, HSD17B2, HMOX2, H2BC11, PDZK1, MIR21, DLL1, VEGFB, NFKB2, MAPK14,
TFPI2, ACKR5, GSTP1, MBL2, DEFB1, VASP, NEDD8, NANOG, TIE1, IL6, HIF1A, CD247, MIR16-1, GNRH2, TFRC, ANGPT1, RXFP1, GLRX2, H19, RXRA, BNIP3L, CRHR1, PYGM, IGFBP1, RPS6KB1,
ACE, CNR1, CHM, EGLN2, LINC00273, BSG, CUL4B, MMP2, ESR1, PTGS1, PLA2G6, DEPTOR, FOLR1, ERCC2, KLRK1, TEK, IL18, SLC38A3, ERVW-1, RETN, SLC38A4, EPHB4, VWF, CYP2A6, ATP12A,
PDCD10, ADM, HEPH, INS, SLC6A8, FABP1, FLT1, KISS1R, GRN, TFAP2A, SLC22A17, AQP4, MALAT1, IL15, MMP26, IER3IP1, CYP11A1, AGTR1, KCNQ1, F5, HMMR, MMP9, RAPGEF3, APOD, HSPA4,
AQP1, OSM, ACAD9, COMT, ATG9B, SELP, PECAM1, LGALS1, TP53, VEGFA, PPARG, SLC67A1-AS, MICA, PLAC1, ERCC3, SLC1A1, BIRC5, AQP3, SLC22A9, EFNB2, LIFR, PDZD2, LYVE1, NFE2L2, MTOR,
SOD2, GOLPH3, ID1, KIR2DL4, SLCO1B3, INHA, NTN1, CRHR2, CD72, LEP, F2, CD276, RASSF1, NHERF1, GNRH1, EGF, NOTCH2, LGALS13, STK24, AFP, ADIPOQ, SERPINE2, HIF1AN, ABCB1, NUDT9,
SCARB1, ATP1A3, CSF1, STAB1, KCNK3, FAM3D, SPP1, PML, SLCO2B1, ANXA6, INHBC, OPRM1, ANG, ATP2B2, IL1RN, GPBAR1, CALR, SREBF1, ANXA5, HLA-G, INHBB, FABP3, AKR1D1, UCN2, FOXO4,
ICAM1, CASP3, LDLR, MUC15, EFNA1, UCN, F3, KDR, WFS1, MFSD2A, MCL1, SHMT1, DFFB, GH1, ABCG2, TLR4, RAB3C, SSPOP, GDF15, HMOX1, TACR3, EPO, SOD3, IGFBP3, APOH,
TRPV6, OLR1, SLC10A4, ATP2B1, ROCK1, AQP9, NR1H3
